Disease: abdominal obesity-metabolic syndrome 3
Species: Homo sapiens
Database: Rat Genome Database disease ontology annotations
Description: An abdominal obesity-metabolic syndrome that has material basis in heterozygous mutation in the DYRK1B gene on chromosome 19q13.
Identifier: DOID:0060612
Synonyms: AOMS3; central obesity, type 2 diabetes, hypertension, and early-onset coronary artery disease; DYRK1B-related condition
Parent terms: is a abdominal obesity-metabolic syndrome
Evidence codes: IAGP association of genotype and phenotype

Genes annotated directly (1):
- DYRK1B (dual specificity tyrosine phosphorylation regulated kinase 1B): IAGP from ClinVar; IAGP from OMIM; IAGP from ClinVar PMID:17576681; 3 more
